Organism: Homo sapiens
Source: ChEA3 tissue library, upper GI
Content: genes co-expressed with the factor in samples of this tissue

Co-expressed genes (300):
CEACAMP3, OPN5, TPTE2P3, OR4K11P, SLC35G6, NAA11, RPL17P19, RP11-249L12.1, SLC38A5, XK, SHC1P2, AP1B1P1, RP3-476K8.4, GPX1, RP11-959F10.5, NPM1P36, DEFB124, RPL23AP8, HAGH, UBTFL11, GALNT9, IL3, RP11-96L14.7, NFE2, FAM217B,
RBBP8, TSNARE1, SNCA, BHLHE22, STXBP6, HBD, TAL1, SHISA2, CH17-258A22.4, RP1-223H12.5, NHSL1, NTRK1, PPP1R42, TPTE2P2, BNIP3L, GALNT18, GJD4, RGS10, HAUS3, BCORP1, ALDH1L1, GHR, RP11-119H12.1, MYO1H, STRADB,
FEZ2, SMIM19, HOXD10, RP11-484L7.2, STXBP3, ENTPD8, RPL7P47, WDR45, ELOC, RP11-352E6.2, ZEB1, MIMS2, EEF1AKMT1, ZNF865, RAB9B, BCL2L2-PABPN1, VENTX, ANKS3, GRWD1, RCVRN, DNAAF11, GPX1P1, SPACA3, ABHD17A, GON7,
GUK1, AC144530.1, KRT26, PNLIPRP1, ADCY10P1, PSMB3, STAU1, PRORY, GYPC, RP11-386I23.1, ZNF577, FAM50A, NAB2, CABCOCO1, TRAF6, RAB23, RUNX2, PCDHGA5, RWDD4P2, GYPB, CTD-3092A11.3, PATZ1, TBC1D8, PDZD11, MRPS27,
CRYZ, ISCA1, BPGM, GSTO2, SLC22A5, ECSIT, ZNF251, ODAD2, WFS1, NEUROD2, RP11-1035H13.3, NCAM2, FRMD4B, HMOX2, HFM1, GLB1L2, CZIB, RP4-665N4.4, ZNF740, RPL34P18, CASTOR3P, SLC1A1, SWSAP1, MOGAT1, SMIM1,
TUBB8, HOOK3, NOX1, HMGN5, RUVBL2, DRC1, RSPH1, AC004556.1, HBG1, HBB, AIG1, ACAD11, RP11-7G12.1, ARPIN-AP3S2, HADHB, RP1-130L23.1, BOLA2, HBQ1, LYRM4, MIPEP, AL138479.3, NLRC3, ST8SIA1, TRPM8, ZNF665,
CLEC4E, SIGLEC12, VPS35, ARL16, ADIPOQ, TMEM268, IL17D, RUVBL1, IRS1, SRA1, AK4, PAX5, TLNRD1, LMLN, MED15P9, TMEM141, SPCS2, GNG11, GOLGA5, NUBP1, STARD8, RTN4R, HBBP1, PDCD10, HYAL2,
GABRA3, PSMA6, TRIM60P19, HAUS8, SGSM3, SHISA5, RP11-532L16.1, MGC2752, MED21, NANOS3, EDEM3, TMEM132B, RPL17P41, PMVK, TIMM9, ZNF703, EEIG2, HOXA5, KLHL32, RNF11, FECH, MARCHF8, TCF23, MB, MRPS25,
AC105339.1, BLVRB, FBXW7, FBXO43, ASMTL, SCAMP2, C9orf152, PMAIP1, EXOC6B, LARP4B, SLC25A37, CMTM3, CHRAC1, SEPTIN14, MAP3K6, HPRT1, HSPA4L, RHBDD2, ZBTB47, POU2AF2, MESP2, LARP1B, GPC2, ANAPC7, ATP5F1C,
CCNO, PDZD8, PDE1C, HIC2, PIN1, MKS1, RP11-551L14.4, USP39, HHLA1, BMS1P17, PLA2G7, AS3MT, CNOT8, BHLHE41, TFIP11, LRRC32, CH17-8C20.5, GRAMD1B, SMCO4, PCNX1, TSPAN5, TMEM176A, MPV17, NABP2, RP11-302B13.5,
RP5-1000K24.2, LTAP1, PIAS2, ZDHHC12, GSTK1, FIS1, ING3, ZNF774, ARMCX3, FAM204A, GET3, PCYT1B, EIF2S1, ASAP3, ATP6V1D, AKR1D1, GIMAP2, FUBP3, RER1, DRAXIN, RPL17P20, MTND4P32, RP11-403N16.5, PPM1A, EIF4A2P3,
RAB3IP, GNAQP1, SNRPB2, AC011742.3, ZNF470, AHSP, SLC14A1, RP11-43P5.1, ZNF283, USP9YP3, DCTN2, TOMM7, NQO1, AC000374.1, TANK, DSTN, SNRPGP14, GAN, SLC25A39, RAP1GDS1, ARMCX1, ZNF814, PITPNA, C11orf58, CDH4

Transcription factor: ZSCAN23 (zinc finger and SCAN domain containing 23)
